TVP23C (Homo sapiens): relations recorded in curated interaction databases

TVP23C interacts with ALOX5 (BioGRID) [PMID 33961781]; AQP3 (BioGRID) [PMID 33961781]; ATP2A1 (BioGRID) [PMID 33961781]; ATP2A3 (BioGRID) [PMID 33961781]; BZW2 (IntAct/BioGRID) [PMID 28514442, 33961781]; C5AR1 (BioGRID) [PMID 33961781]; CCR6 (BioGRID) [PMID 33961781]; CD63 (BioGRID) [PMID 33961781]; CMKLR1 (BioGRID) [PMID 33961781]; CMTM8 (BioGRID) [PMID 33961781]; DNAH17 (BioGRID) [PMID 33961781]; EDEM2 (IntAct/BioGRID) [PMID 28514442, 33961781]; EIF2B5 (BioGRID) [PMID 33961781]; FUCA2 (IntAct/BioGRID) [PMID 28514442, 33961781]; GPR107 (BioGRID) [PMID 33961781]; GPR17 (BioGRID) [PMID 33961781]; GPR182 (BioGRID) [PMID 33961781]; HCRTR2 (BioGRID) [PMID 33961781]; HNRNPH1 (BioGRID) [PMID 26760575]; HNRNPL (BioGRID) [PMID 28611215]; HTR2C (IntAct/BioGRID) [PMID 28514442, 33961781]; IFITM3 (BioGRID) [PMID 33961781]; IL13RA2 (IntAct/BioGRID) [PMID 28514442, 33961781]; LMBR1L (BioGRID) [PMID 31073040]; LPAR2 (BioGRID) [PMID 33961781].
TVP23C interacts with LRRC55 (BioGRID) [PMID 33961781]; MFSD4A (BioGRID) [PMID 33961781]; P2RY8 (BioGRID) [PMID 33961781]; RANBP6 (IntAct/BioGRID) [PMID 28514442, 33961781]; RINT1 (BioGRID) [PMID 33961781]; SAAL1 (BioGRID) [PMID 33961781]; SLC11A2 (BioGRID) [PMID 33961781]; SLC15A1 (IntAct/BioGRID) [PMID 28514442, 33961781]; SLC1A1 (BioGRID) [PMID 33961781]; SLC22A4 (BioGRID) [PMID 33961781]; SLC22A8 (BioGRID) [PMID 33961781]; SLC2A12 (BioGRID) [PMID 33961781]; SLC2A9 (BioGRID) [PMID 33961781]; SLC39A12 (BioGRID) [PMID 33961781]; SLC5A6 (BioGRID) [PMID 33961781]; SLC5A8 (IntAct/BioGRID) [PMID 28514442, 33961781]; SLC7A1 (IntAct/BioGRID) [PMID 28514442, 33961781]; SLC7A14 (BioGRID) [PMID 33961781]; SPAG6 (BioGRID) [PMID 33961781]; SPPL2B (IntAct/BioGRID) [PMID 28514442, 33961781]; TACR3 (BioGRID) [PMID 33961781]; TMEM63A (BioGRID) [PMID 33961781]; TMEM9 (BioGRID) [PMID 33961781]; TOR1AIP2 (BioGRID) [PMID 33961781]; TPCN2 (BioGRID) [PMID 33961781].
TVP23C interacts with TSPAN15 (BioGRID) [PMID 33961781]; TSPAN5 (IntAct/BioGRID) [PMID 26186194, 28514442, 33961781]; TTYH1 (BioGRID) [PMID 33961781]; VCL (BIND) [PMID 15163412]; VIPR1 (BioGRID) [PMID 33961781]; VIRMA (BioGRID) [PMID 29507755]; VSIG4 (IntAct/BioGRID) [PMID 26186194, 28514442, 33961781].